ocellar nerve
Drosophila melanogaster, FlyBase phenotype annotations (phenotypic class, or the anatomical structure affected)

Tract containing the axons from an ocellar ganglion projecting to the superior posterior slope (Ito et al., 2014). There is one for each of the three ocellar ganglia (Ito et al., 2014).

Identifier: FBbt:00003699
Synonyms: OCN
Parent terms: is a tract; part of adult head

Genes whose perturbation gives this phenotype (3):
- Nrt (Neurotactin): Nrt<5> PMID:9491984; Nrt<1> PMID:9491984; Nrt<R20F> PMID:9491984; 1 more
- Nrg (Neuroglian): Nrg<l3> PMID:15607949; Nrg<l3> PMID:19617634
- LanA (Laminin A): LanA<160> PMID:8787736; LanA<81L> PMID:8787736; LanA<25> PMID:8787736; 2 more
